NONHSAG054781
Homo sapiens, miEAA, NPInter mature

microRNAs (90):
- hsa-miR-106a-3p
- hsa-miR-106b-3p
- hsa-miR-127-5p
- hsa-miR-1271-3p
- hsa-miR-129-5p
- hsa-miR-1306-3p
- hsa-miR-135b-5p
- hsa-miR-136-3p
- hsa-miR-140-3p
- hsa-miR-141-3p
- hsa-miR-145-3p
- hsa-miR-147b-3p
- hsa-miR-151a-3p
- hsa-miR-152-3p
- hsa-miR-154-3p
- hsa-miR-182-3p
- hsa-miR-186-3p
- hsa-miR-18a-3p
- hsa-miR-18b-5p
- hsa-miR-199a-5p
- hsa-miR-199b-5p
- hsa-miR-200a-5p
- hsa-miR-20b-3p
- hsa-miR-217-5p
- hsa-miR-218-1-3p
- hsa-miR-219a-5p
- hsa-miR-22-3p
- hsa-miR-221-3p
- hsa-miR-224-5p
- hsa-miR-25-3p
- hsa-miR-27b-3p
- hsa-miR-28-3p
- hsa-miR-301a-3p
- hsa-miR-301b-3p
- hsa-miR-302b-3p
- hsa-miR-3064-3p
- hsa-miR-31-5p
- hsa-miR-3139
- hsa-miR-3184-3p
- hsa-miR-326
- hsa-miR-329-3p
- hsa-miR-330-3p
- hsa-miR-33a-3p
- hsa-miR-33b-3p
- hsa-miR-34a-3p
- hsa-miR-34c-5p
- hsa-miR-362-5p
- hsa-miR-363-5p
- hsa-miR-367-3p
- hsa-miR-370-3p
- hsa-miR-372-3p
- hsa-miR-377-3p
- hsa-miR-382-5p
- hsa-miR-409-5p
- hsa-miR-423-5p
- hsa-miR-425-5p
- hsa-miR-431-5p
- hsa-miR-433-3p
- hsa-miR-449a
- hsa-miR-449b-3p
- hsa-miR-450a-1-3p
- hsa-miR-455-3p
- hsa-miR-4735-5p
- hsa-miR-4782-5p
- hsa-miR-485-3p
- hsa-miR-489-3p
- hsa-miR-493-5p
- hsa-miR-5195-3p
- hsa-miR-519d-3p
- hsa-miR-520a-5p
- hsa-miR-520b-3p
- hsa-miR-520c-3p
- hsa-miR-520d-5p
- hsa-miR-520e-3p
- hsa-miR-520f-3p
- hsa-miR-526b-3p
- hsa-miR-532-3p
- hsa-miR-543
- hsa-miR-6504-3p
- hsa-miR-652-3p
- hsa-miR-655-3p
- hsa-miR-6884-5p
- hsa-miR-6893-3p
- hsa-miR-708-3p
- hsa-miR-744-3p
- hsa-miR-9-5p
- hsa-miR-92a-1-5p
- hsa-miR-92b-3p
- hsa-miR-93-3p
- hsa-miR-96-5p
